microRNA set: Dbpht2
Species: Mus musculus
Database: miEAA, miRTarBase mature

microRNAs (1):
mmu-miR-1199-5p
